Organism: Homo sapiens
Source: miEAA, NPInter mature

microRNAs (14):
hsa-miR-27a-3p, hsa-miR-27b-3p, hsa-miR-302a-3p, hsa-miR-302b-3p, hsa-miR-302c-3p, hsa-miR-302d-3p, hsa-miR-302e, hsa-miR-372-3p, hsa-miR-373-3p, hsa-miR-520a-3p, hsa-miR-520b-3p, hsa-miR-520c-3p, hsa-miR-520d-3p, hsa-miR-520e-3p

microRNA set: GRIN2A
